Organism: Homo sapiens
Source: Enrichr library Rummagene signatures
Set type: gene sets mined from supplementary tables of open-access papers
Resource: https://rummagene.com/

Labelled down (716):
ABAT ABCA3 ABCB1 ABCB11 ABHD14A ABHD4 ACAA1 ACAA2 ACADL ACADS ACOX3 ACSF2 ACSM5 ADARB2 ADCY6 ADD1 ADD2 ADD3 ADGRL1 ADRB2 AFAP1L2 AGFG2 AIFM3 AJAP1 AK3
AKR1C1 AKR1C2 AKR1C3 AKR1C4 AKR1E2 AKTIP ALAD ALDH2 ALDH4A1 ALDH6A1 ALDH7A1 ALOX12B ALOX5 AMER2 AMOT AMT ANK3 ANXA3 APBA1 APCDD1 APLNR APOD AQP5 AR ARG1
ARHGAP22 ARHGAP27 ARHGAP31 ARHGEF10 ARHGEF5 ARNT2 ARPIN ARSA ASAP3 ASB13 ASIC1 ASRGL1 ASTN2 ATF6B ATG2A ATOH8 ATP10A ATP10B ATP13A4 ATP1A2 ATP6V0A4 ATXN1 B3GALT4 B3GAT2 B3GNT7
BAG1 BCAR1 BCAR3 BCAS1 BCAT2 BDH1 BICD2 BLOC1S1 BMP1 BNIP3L BRINP1 BTD C4A C4B C4B_2 CAB39L CACNA1A CACNA1D CACNG4 CADM4 CALCOCO1 CAMK2G CAPN1 CAPN2 CAPSL
CAT CCM2L CCSER2 CD160 CD200 CD37 CDA CDC42BPB CDH3 CDIP1 CELF2 CERS4 CES1 CES1P1 CES2 CHAD CHADL CHKB CHL1 CHMP1A CHP1 CHST11 CHST15 CHST8 CIB2
CITED4 CLDN1 CLDN11 CLEC16A CLIP2 CLN8 CLPTM1 CLSTN1 CMTM4 CMTM5 COL20A1 COL9A2 COMT CORO7 COTL1 COX4I1 CPNE6 CRADD CRAT CRISPLD2 CRYL1 CSF3R CST3 CTDNEP1 CTNNBIP1
CTSF CTSH CUEDC2 CUX1 CYB5D2 CYB5R2 CYBA CYFIP2 CYP27A1 CYP2A13 CYP2A6 CYP2A7 CYP46A1 CYP4B1 CYP4F3 CYP7B1 DAB2IP DAO DCDC2 DDX41 DEAF1 DEF8 DEFB1 DELE1 DENND2A
DENND2B DGKA DGKG DHRS1 DHRS3 DHRS7B DHTKD1 DMKN DNAJB12 DNAJC1 DOCK5 DOCK6 DOCK9 DPP10 DPY19L3 DSCAM DUSP15 DUSP22 ECHDC2 EDN1 EFNB3 EHD3 EHF EIF4G2 EMC10
EMC8 EMILIN3 ENDOU ENHO EPB41L1 EPB41L4A EPDR1 EPHX1 EPM2A EPN2 ERBB3 ERCC6 ERMP1 ETFB EVI5L EXD2 F3 FA2H FAM110C FBH1 FBXW4 FCSK FGD3 FHIT FKBP8
FKRP FOXO4 FRMD5 FRMPD3 FRY FXYD1 GAB2 GAB4 GABARAP GAL3ST1 GALNT10 GALT GBGT1 GCLC GCOM1 GDPD2 GDPD5 GIPC1 GLTP GLUL GNA12 GNAI2 GNG7 GOLM2 GOLPH3
GORASP1 GPD1L GPR17 GPR179 GPR27 GRHPR GRIA1 GRIA4 GRIK5 GSG1L GSTM1 GSTM2 GSTM3 GSTM5 GSTO2 HDAC5 HDAC7 HDHD2 HECW1 HIP1R HIPK2 HMBOX1 HPD HRH2 HSD17B14
HSD17B4 HSPA2 HVCN1 HYI IGSF9B IL17RD IL6R INPP5D INPP5K IRAG1 ITGA6 ITGB4 ITPK1 ITSN1 JAZF1 JUP KANK1 KAT5 KAZN KCNAB1 KCNC3 KCNQ4 KIF13A KIF13B KIF1C
KLF2 KLHL3 KSR1 KY LCAT LCN12 LDB1 LDHD LGI1 LGI4 LGR4 LHPP LIMS2 LLGL1 LMCD1 LPCAT2 LPP LRP1 LRRC4 LRRC4B LRRN2 LSR LTC4S LYL1 LYPD5
MAF MAN1C1 MAOA MAP3K5 MAP7 MAP7D1 MARK4 MARVELD2 MARVELD3 MAST4 MECOM MECR MED11 MED12L MED16 MED28 MED29 MEGF10 MEGF11 MEGF8 METRN MGAT5 MGLL MGMT MINK1
MITF MKNK1 MMP25 MMP28 MOCS1 MON1B MPL MPRIP MRFAP1 MRFAP1L1 MRPS28 MRTFA MSRA MSRB1 MSRB2 MT1X MT2A MTMR7 MUSTN1 MVB12B MYADM MYCL MYCLP1 MYH14 MYLK
MYO16 MYO1F MYO5C MYOM1 MYOT MYRIP MYZAP NAA60 NAALADL1 NAV1 NDFIP1 NDN NDRG2 NDST1 NDUFA13 NDUFA3 NDUFB10 NDUFS7 NEBL NEIL1 NET1 NFASC NFE2 NHERF1 NIPAL3
NKAIN3 NKAIN4 NKD1 NLGN2 NLRP1 NLRX1 NMNAT2 NMNAT3 NPPC NPRL3 NR2C2 NTHL1 NTM NTN4 NTRK3 NXNL2 ODAD1 OLFM2 OPCML OSBPL10 OSBPL2 PABPC1L2B PACS1 PACS2 PADI2
PALD1 PAMR1 PAQR6 PAQR7 PAWR PBLD PBX3 PCDH7 PCDHGC4 PCSK1N PDE11A PDE6D PDLIM2 PEBP4 PECR PELI1 PGAM2 PHACTR2 PHF12 PHF21A PHLDB1 PI16 PIGZ PIK3C2B PIK3CD
PINK1 PINLYP PKD1L1 PKP2 PLAAT3 PLAGL1 PLEC PLEKHA2 PLEKHA7 PLEKHB1 PLEKHG1 PLEKHG3 PLEKHH1 PLIN5 PLLP PLPP4 PLPPR1 PLXNB3 PNKD PNPLA6 PODXL2 POLR2E POLR2J POLR2J2 POLR2J3
POLR2L POLR2M POMC POMGNT2 PON3 PPARD PPARG PPIF PPM1L PPP1R12B PPP1R13B PPP1R13L PPP1R16B PPP1R1A PPP2R2B PPP4R4 PRAM1 PRIMA1 PRODH PRR12 PSD4 PSMB10 PTDSS2 PTGDS PTOV1
PTPN23 PTPRE PTPRJ PTPRM PUDP PYGM QPRT RAB10 RAB11B RAB4A RAB4B RAB6A RAB6B RAB6C RAB6D RAB8A RABAC1 RABGGTA RAMP2 RANBP3 RANGRF RAPGEF3 RASGRP2 RASIP1 RASSF2
RBP1 RCAN3 REEP2 REEP5 REPS2 RGCC RGS11 RHBDF1 RHOB RILPL1 RLBP1 RMDN3 RMND5B RNASEH2C RNF44 RPS6KA2 RPS6KA5 RRAD RRBP1 RTKN RUBCN RYR1 RYR3 S100B S1PR1
SBF2 SCAF1 SCAMP2 SCN4B SCNN1A SCUBE2 SDCBP2 SDR39U1 SELENBP1 SELPLG SEMA3B SERINC5 SERP2 SESTD1 SFRP4 SGPP2 SH3D19 SH3GLB2 SHE SIDT2 SIGMAR1 SIRPA SIRT2 SLC12A1 SLC16A14
SLC22A15 SLC22A17 SLC25A11 SLC25A23 SLC26A9 SLC27A1 SLC27A4 SLC27A5 SLC28A1 SLC29A2 SLC2A1 SLC30A10 SLC30A8 SLC41A3 SLC43A2 SLC44A2 SLC48A1 SLC6A1 SLC6A13 SLC6A20 SLC7A8 SLMAP SMDT1 SMOC1 SNN
SNTA1 SNX1 SNX21 SNX22 SNX33 SORBS3 SORL1 SOX10 SOX15 SOX17 SP2 SPACA6 SPG7 SPOCK2 SPTBN1 SRGAP2 SRR SSPN SSTR1 ST6GALNAC1 ST6GALNAC2 STARD3 STK32A STX7 STX8
SUFU SULT1A1 SULT1A2 SULT1A3 SULT1A4 SUPT3H SYCE1L SYNDIG1 SYNPO2 SYT9 SYTL1 TADA2B TALDO1 TBC1D14 TBC1D17 TBC1D9B TECPR2 TENM2 TERF2 TET3 TEX2 TFEB TGFA THSD4 TJP2
TK2 TMC2 TMC5 TMEM108 TMEM129 TMEM163 TMEM256 TMEM8B TMOD1 TMPRSS5 TNFRSF21 TNFSF12 TNFSF12-TNFSF13 TNR TNS2 TNS3 TNXA TNXB TOM1L2 TPCN1 TPGS1 TRAK1 TRAPPC1 TRAPPC6A TRAPPC9
TRIM62 TRPM3 TST TSTD1 UBAP1 UBE2G1 UBXN6 ULK2 UNC13B USF2 USP43 USP46 VANGL2 VCAN VIPR2 VLDLR VPS53 VTI1B WDFY3 WDR11 WFDC2 WFS1 WIPF2 WSCD1 WWC1
WWP2 ZBED3 ZBTB16 ZBTB4 ZCCHC14 ZDHHC3 ZFP36L1 ZFYVE21 ZHX2 ZIC3 ZMYND11 ZNF385A ZNF516 ZNF580 ZNRF2 ZSWIM5

Gene set: PMC7876141-41467 2021 21081 MOESM10 ESM.xlsx-Terms With Genes Down SV-Symbol
Study: PMC7876141
